Transcription factor: IKZF2 (IKAROS family zinc finger 2)
Species: Homo sapiens
Database: ChEA3 tissue library, lung
Content: genes co-expressed with the factor in samples of this tissue

Co-expressed genes (300):
LNPEP XRN1 ATF7IP DENND1B HELZ SPG11 CCDC186 ZNF292 LY75 TBL1XR1 CEP350 UBR2 NCOA2 SAMD9 UBR1 LYST ARAP2 LATS1 SLFN5 MTRNR2L11 ATXN1 BRWD1 LRBA KMT2C ATOSA
PTPN4 MORC3 PARP14 SIDT1 PHF3 ATAD2B ASH1L SP4 CNTRL VCPIP1 BLTP1 TC2N DTX3L MYCBP2 CENPC SETX PATJ PARP8 ZNF644 RASA2 DOP1A AKAP9 ZNF460 ANKRD44 FRYL
MAP3K2 EMB OXR1 MTRNR2L1 DDX60 ACAP2 INPP4B KDM7A NIPBL PPP2R5C RC3H1 ELK4 BICRAL PHIP MCTP2 ANKRD36C ZNF91 SYTL1 SETD2 TRANK1 ZNF678 ZNF800 PRDM2 FCRL3 GCC2
KLF12 RAPGEF6 INO80D PHC3 ARFGEF1 FHIP1A CBLB DYRK2 JMJD1C BCL11B IFI16 RESF1 GVINP1 RBL2 SYTL2 BAZ2B ATXN7 ITGA4 ANKRD12 CHD2 MTRNR2L12 CCDC88C MACC1 UTRN ZNF451
AHR SYNRG ATP11B ERAP1 SCAF11 HIPK1 SCAPER CLEC2D SORL1 CHD9 FCRL6 APOL6 KLRG1 KDM6A TMEM14EP SP100 ZNF107 LCOR LTN1 ZAP70 BPTF TNRC6B KIAA0825 STK17B ADAM28
LPAR6 PRR14L TMPRSS4 DDX6 PTPRC NLRC5 ATRX TRGC2 IKZF3 SMCHD1 TUT7 TRAPPC11 ATM SMC5 GZMH HIVEP2 AC159540.14 ZBED6 GRHL2 ZNF117 ZNF407 MAML2 DDI2 PATL2 VPS13D
FBXW7 INPP4A KLHL24 ZNF708 RSF1 FCMR RNF19A ITSN2 BRAF RP11-705C15.2 ENPP5 ARRDC3 RICTOR USF3 OFD1 ZNF737 MPP7 TULP4 KDM5A RP11-1094M14.7 WAPL KLRC4 UBE3A DNAJB14 LPP
GOLGB1 MGAT4A VPS13C RALGAPA2 NLRC3 ARHGAP15 DENND2D SMG1P1 REL KIAA1671 ZBTB37 SLFN12L PARP9 TRGV4 TET2 HERC1 TMC6 EPHA1 ERV3-1 AC092881.1 PYHIN1 TRIM2 EFCAB14 TMF1 DEF6
AC013264.1 ZNF141 STAT4 HYCC2 MBOAT1 CASP8 ST6GAL1 KDM4C ABCA13 DMXL1 LY75-CD302 MTRNR2L8 RP11-1023L17.1 HIVEP1 KMT2E SLFN13 ARID4B CORO1A CEP85L TSHZ2 RP11-402J7.2 TTC22 NKG7 ZNF441 VPS13B
KLRD1 PLAC8 OTULIN NRSN1 ATP8A1 PTPN22 SPATA13 RLF SLAMF7 ZNF808 TRBV3-1 KLRC4-KLRK1 SEC24B SNRPGP18 IKZF1 ZDHHC21 ANKRD36B MAP3K1 MON2 DOCK10 TUT4 LMBRD2 ZC3H11A SAMD3 SP3
OXNAD1 TMEM229B UHMK1 IFITM1 PPP4R3B TRAPPC8 PCNX1 TRAF3IP3 CHD6 DPYD BRD10 VAV3 SESN3 KLRK1 NBPF19 SON CD84 PRKACB INTS6L ARHGAP25 NECTIN4 MBNL1 TRIM38 ST8SIA4 PZP
EEF1A1P32 IFIH1 MSL2 PTPRCAP NBEAL1 IPCEF1 SCML4 DTHD1 MTR ZNF33A AOAH CCSER1 ZNF736 TMC8 DENND1C SAMD9L ANKRD36 ZMYM2 CERKL AKNA TNKS2 EP300 KLHL28 GPR174 UBN2
